Organism: Mus musculus
Source: Enrichr library MGI Mammalian Phenotype Level 4 2024
Set type: genes associated with a phenotype
Resource: http://www.informatics.jax.org/

Genes (36):
Atp8a2 Zfyve26 Sacs Cntf Mapt Gdap1 Dync1h1 Tardbp Fus Bcl2 Cln8 Setx Scyl1 Vegfa Uchl1 Htra2 Tbce Ltn1 Zfp106 Clp1 Sox10 Mdga2 Ctf1 Erbb3 Col25a1
Vcp Gphn Ar Gigyf2 Atcay Dctn1 Eef1a2 Ighmbp2 Apaf1 Sod1 Sox2

Gene list: Motor Neuron Degeneration MP:0000938
